resistance to chemicals: normal (azole)
Candida albicans SC5314, Candida Genome Database phenotype annotations

Parent terms: is a resistance to chemicals: normal

Genes whose perturbation gives this phenotype (1):
- PHR2 (1,3-beta-glucanosyltransferase): null, homozygous diploid, classical genetics PMID:38054721
